# thyroid hormone receptor signaling pathway

Organism: Homo sapiens
Source: Gene Ontology annotations
Aspect: biological process
Evidence codes: IBA biological aspect of ancestor; IMP mutant phenotype

A nuclear receptor-mediated signaling pathway initiated by a thyroid hormone  binding to an intracellular receptor of the nuclear receptor protein family, and ending with regulation of a downstream cellular process, e.g. transcription.

Genes annotated directly (3):
- MED1 (mediator complex subunit 1): involved in, IMP PMID:16314496
- THRA (thyroid hormone receptor alpha): involved in, IBA
- THRB (thyroid hormone receptor beta): involved in, IBA

Identifier: GO:0002154
Synonyms: thyroid hormone mediated signalling pathway
Parent terms: is a hormone-mediated signaling pathway; is a nuclear receptor-mediated signaling pathway
